Human papillomavirus type 30 early protein (gene: E7)
Homo sapiens, Enrichr library Virus-Host PPI P-HIPSTer 2020

Set type: human proteins that interact, or are predicted to interact, with a virus or viral protein
Resource: http://phipster.org/

Genes (42):
- ARHGEF4 (Rho guanine nucleotide exchange factor 4)
- ATM (ATM serine/threonine kinase)
- B2M (beta-2-microglobulin)
- BRCA1 (BRCA1 DNA repair associated)
- CCNB1 (cyclin B1)
- CD8A (CD8 subunit alpha)
- CSNK2A1 (casein kinase 2 alpha 1)
- DPPA5 (developmental pluripotency associated 5)
- EGFR (epidermal growth factor receptor)
- ELAVL1 (ELAV like RNA binding protein 1)
- EZR (ezrin)
- FN1 (fibronectin 1)
- GRB2 (growth factor receptor bound protein 2)
- GSTP1 (glutathione S-transferase pi 1)
- ITGA4 (integrin subunit alpha 4)
- MSN (moesin)
- PFAS (phosphoribosylformylglycinamidine synthase)
- RAD23B (RAD23 nucleotide excision repair protein B)
- RB1 (RB transcriptional corepressor 1)
- RBL1 (RB transcriptional corepressor like 1)
- RBL2 (RB transcriptional corepressor like 2)
- SFN (stratifin)
- SQSTM1 (sequestosome 1)
- SRC (SRC proto-oncogene, non-receptor tyrosine kinase)
- STAT1 (signal transducer and activator of transcription 1)
- STAT3 (signal transducer and activator of transcription 3)
- SUMO1 (small ubiquitin like modifier 1)
- SUMO2 (small ubiquitin like modifier 2)
- TARS1 (threonyl-tRNA synthetase 1)
- TP53 (tumor protein p53)
- TRIM28 (tripartite motif containing 28)
- TXN (thioredoxin)
- UBC (ubiquitin C)
- UBD (ubiquitin like modifier D)
- VARS1 (valyl-tRNA synthetase 1)
- VCAM1 (vascular cell adhesion molecule 1)
- YWHAB (tyrosine 3-monooxygenase/tryptophan 5-monooxygenase activation protein beta)
- YWHAE (tyrosine 3-monooxygenase/tryptophan 5-monooxygenase activation protein epsilon)
- YWHAG (tyrosine 3-monooxygenase/tryptophan 5-monooxygenase activation protein gamma)
- YWHAH (tyrosine 3-monooxygenase/tryptophan 5-monooxygenase activation protein eta)
- YWHAQ (tyrosine 3-monooxygenase/tryptophan 5-monooxygenase activation protein theta)
- YWHAZ (tyrosine 3-monooxygenase/tryptophan 5-monooxygenase activation protein zeta)
